Organism: Rattus norvegicus
Source: Gene Ontology annotations
Aspect: molecular function
Evidence codes: IDA direct assay; IEA electronic annotation; IPI physical interaction; ISO sequence orthology; ISS sequence or structural similarity

Genes annotated directly (8):
- Atf4: enables, IPI with Gtf2a2 PMID:18171674
- Bcl10 (BCL10, immune signaling adaptor): enables, ISS; IEA; ISO
- LOC257642: enables, IDA PMID:11713263
- Med1 (mediator complex subunit 1): enables, IPI with RGD:68980 PMID:10037764
- Psmc2 (proteasome 26S subunit, ATPase 2): enables, IPI with Gtf2f1 PMID:11118327
- Psmc5 (proteasome 26S subunit, ATPase 5): enables, ISS; IEA; ISO
- Runx2: enables, IPI with Gtf2a2 PMID:18171674
- Ruvbl2 (RuvB-like AAA ATPase 2): enables, IEA

Genes annotated directly: enables, ISO (8):
Foxf2, Thap7, Hsf1, Jun, Thra, Tp53, Rela, Ighmbp2

Further genes annotated to more specific terms (46):
Dr1, Psmc1, Gtf2a1, Cand2, Edf1, Brf1, Utf1, Optn, Tcf4, Fbl, Polr1e, Hnrnpu, Zbtb43, Yeats2, Gtf2a2, Gtf2b, Ctdp1, Esr1, Brf2, Ercc1, Nop58, Taf1, Nkx2-1, Drap1, Nolc1,
Hnrnpf, Znhit6, Ahr, Ercc4, Taf13, Rnf4, Taf7, Mtor, Ar, Gtf2e2, Taf11, Cand1, Naca, ENSRNOG00000064241, Ruvbl1, Nr3c2, Tbp, Crebbp, Gtf2f1, Nr3c1, Btaf1

GO term: general transcription initiation factor binding
Binding to a general transcription initiation factor, a protein that contributes to transcription start site selection and transcription initiation.
Identifier: GO:0140296
Parent terms: is a transcription factor binding
Child terms with annotated genes: RNA polymerase III general transcription initiation factor binding (3); RNA polymerase II general transcription initiation factor binding (26); RNA polymerase I general transcription initiation factor binding (1); TBP-class protein binding (30)
